Organism: Homo sapiens
Source: Harmonizome dataset CCLE Cell Line Gene CNV Profiles
Set type: cell line
Association: gene-cell line associations by copy number variation of gene across cell lines
Measurement: copy number variation by microarray

High copy number (134):
SLC19A1, COL18A1, TSHR, LINC00239, NCKAP5, TIAM2, LOC100134868, FAM182A, GNAQ, MORC4, BOK-AS1, PTCH1, SNORD111, SNORD111B, COG4, FBXO45, FAM30A, ZNF140, FAM226B, FAM226A, DEUP1, ETV1, METTL3, TRIM64, TRMT9B,
ADAM6, PTK2, ATP1A4, SF3B3, RAB2B, SNORD8, TOX4, RPGRIP1, SUPT16H, SNORD9, CHD8, LINC00641, ZNF84, OR5AU1, TMEM253, ZNF219, ERBB3, HNRNPC, LIN52, RNASE8, ARHGEF40, RNASE7, TPPP2, NDRG2, RNASE13,
SLC39A2, METTL17, RNASE2, OR4K17, TMSB15B, MST1P2, SYT2, RNASE1, OR6S1, RNASE6, EDDM3B, EDDM3A, ANG, FMN2, RNASE9, RNASE12, RNASE11, MGAT5, PARP2, RPPH1, OR11G2, CCNB1IP1, SNORD126, TTC5, OR11H4,
OR11H6, PNP, RNASE10, OR4N5, PIP4P1, KLHL33, APEX1, OSGEP, TEP1, LEPR, RNASE4, SYK, LOC642423, LINGO2, OR10J5, LINC00907, KIF25, TEC, LRRC69, SIGLEC14, BMPR2, SGCZ, LOC401134, CTDSPL, SNORD11B,
SNORD11, SORD, RPL31P11, SPTBN1, NOP58, RNASE3, RNASE2CP, CDC73, GTF2H3, APBA1, LCE1D, CLEC18C, ANKS1B, TRIM6-TRIM34, TRIM6, DPP10, JAK2, HCG4B, ARL13A, TRMT2B, GPR39, SFMBT1, MACROD2, EXD3, SERHL2,
HLA-H, ATP11A, NUTM2A, OCM2, OR10G3, SALL2, OR10G2, TCTN2, SV2C

Low copy number (172):
UBE2Q2P2, ZNF28, NBPF1, HNRNPCL2, SPDYE2, SPDYE2B, RASA4, POLR2J2, UPK3BL1, POLR2J3, EHF, SLC2A1-DT, ADAD1, FLNB, DISC1, TSNAX-DISC1, GSTM2, ELMO1, CR1, TEX2, CDKAL1, NUTM2A-AS1, NRN1, OSBPL10, HULC,
SCARNA27, EEF1E1, SLC35B3, BLOC1S5, EEF1E1-BLOC1S5, PIP5K1P1, SSR1, SNRNP48, DSP, SMIM13, ERVFRD-1, SIRT5, LOC100130357, TBC1D7, RANBP9, NOL7, RNF182, WDR88, FAM217A, FAM50B, TPMT, NHLRC1, PPP1R3G, MIR3691, DUBR,
AMDHD1, CD83, PRP4K, BMP6, RIOK1, TXNDC5, RREB1, CAGE1, MCUR1, ECI2, TMEM170B, TMEM14B, MAK, ELOVL2, RBM24, RNF144B, KDM1B, MIR548A1, KIF13A, DEK, ID4, RPP40, TFAP2A-AS1, TFAP2A, LINC00518,
MIR5689, PAK1IP1, TMEM14C, SCD5, EDN1, TUBB2B, LINC01011, TUBB2A, LOC100507194, BPHL, NQO2, HTATSF1P2, RIPK1, HSF2BP, LY86, TPTE2P3, GFOD1, TEX56P, NUP153, MYLIP, MIR4639, FAM8A1, HIVEP1, MIR4645, SERPINB9,
SERPINB9P1, SERPINB6, SERPINB1, CDYL, UGT2B28, MIR3654, GMPR, HSD3BP4, NXN, CNTNAP3B, OR4M2, LOC100506207, WRNIP1, GCM2, ADTRP, LINC01600, DTNBP1, PIR, ELOVL2-AS1, ROBO2, IRF4, F13A1, LY86-AS1, FOXC1, CAP2,
PXDC1, LYRM4, C6orf52, PIR-FIGF, F2RL1, HUS1B, SYCP2L, GCNT2, FOXQ1, FOXF2, BCL2, PRL, NBAT1, SOX4, PHACTR1, GMDS-DT, YWHAEP7, NEDD9, E2F3, CD24, ADAMTSL3, EXOC2, SPATA31A6, MIR320B1, MBOAT1,
LOC727924, UNC13C, SNTG1, PLXNA4, ARL17A, NSFP1, IDO2, PSMG4, SLC22A23, MYLK4, PRKG1, JARID2, BLOC1S5-TXNDC5, LOC285768, CPXCR1, ATXN1, GSG1L, GOLGA6L9, RPS17, ST3GAL1, BCRP2, MST1L

Gene list: TOV112D
TOV-112D is a human epithelial cell line initiated in October of 1992 from a patient with early onset ovarian cancer. The patient was of French-Canadian descent with an unknown family history of ovarian cancer. (Experimental Factor Ontology, EFO_0005263)
